GO term: actin cytoskeleton
Species: Saccharomyces cerevisiae S288C
Database: Gene Ontology annotations
Description: The part of the cytoskeleton (the internal framework of a cell) composed of actin and associated proteins. Includes actin cytoskeleton-associated complexes.
Identifier: GO:0015629
Parent terms: is a cytoskeleton
Child terms with annotated genes: dynactin complex (5); actin filament (12); Arp2/3 protein complex (7); F-actin capping protein complex (2); myosin complex (9); cortical actin cytoskeleton (76); actin filament bundle (7); actin-based cell projection (2)
Aspect: cellular component
Evidence codes: HDA high-throughput direct assay; IBA biological aspect of ancestor; IDA direct assay; IEA electronic annotation; IMP mutant phenotype; IPI physical interaction; NAS non-traceable author statement

Genes annotated directly (18):
- COF1 (cofilin): is active in, IBA | located in, IDA PMID:10231390; IEA
- BNI1 (formin BNI1): located in, IEA
- ARP2 (actin-related protein 2): located in, NAS PMID:15485833
- ARC15 (Arc15p): located in, NAS PMID:15485833; IEA
- ARP1 (actin-related protein 1): located in, NAS PMID:18245366
- ARC19 (Arc19p): located in, NAS PMID:15485833; IEA
- ARP3 (actin-related protein 3): located in, NAS PMID:15485833
- ARC35 (Arc35p): located in, NAS PMID:15485833; IEA
- NIP100 (Nip100p): located in, NAS PMID:18245366
- CAP1 (Cap1p): located in, IDA PMID:14769858
- ARC18 (Arc18p): located in, NAS PMID:15485833
- LDB18 (Ldb18p): located in, NAS PMID:18245366
- CAP2 (F-actin-capping protein subunit beta): located in, IDA PMID:14769858
- JNM1 (Jnm1p): located in, NAS PMID:18245366
- MCK1 (serine/threonine/tyrosine protein kinase MCK1): is active in, IMP PMID:40332024
- ARC40 (Arc40p): located in, NAS PMID:15485833; IEA
- ARP10 (Arp10p): located in, NAS PMID:18245366
- AIM21 (Aim21p): located in, HDA PMID:14562095

Genes annotated directly: is active in, IBA (8):
MYO4, RVS161, MYO2, RVS167, MYO3, ACT1, SCP1, MYO5

Complexes and other annotated entities (6):
- Myosin class V complex, MYO2 variant: located in, IPI PMID:11381095
- Actin-related protein 2/3 complex: located in, NAS PMID:15485833
- Myosin class V complex, MYO4 variant: located in, IPI PMID:11381095
- PAN1 actin cytoskeleton-regulatory complex: located in, IMP PMID:10594004
- Dynactin complex: located in, NAS PMID:18245366
- F-actin capping protein complex: located in, IDA PMID:14769858

Further genes annotated to more specific terms (61):
ABP1, ABP140, AIM3, AIM7, AIP1, APP1, ARK1, BBC1, BNR1, BSP1, BUD3, BUD4, BZZ1, CHC1, CMD1, CRN1, CYK3, EDE1, END3, ENT4, FKS1, GRR1, GTS1, HOF1, INN1,
INP51, INP52, INP53, IQG1, LAS17, LDB17, LSB1, LSB3, LSB5, MLC1, MLC2, MYO1, PAL1, PAL2, PAN1, PIN3, PRK1, RGD1, RSP5, SAC6, SCD5, SLA1, SLA2, SPA2, SPH1,
SRV2, SWF1, TDA2, TPM1, TPM2, TWF1, VPS1, VRP1, YPP1, YSC84, ZIP1
